# positive regulation of saliva secretion

Organism: Canis lupus familiaris
Source: Gene Ontology annotations
Aspect: biological process
Evidence codes: IEA electronic annotation; ISS sequence or structural similarity

Any process that activates or increases the frequency, rate or extent of the regulated release of saliva.

Genes annotated directly (1):
- AQP1 (aquaporin 1): involved in, ISS; IEA

Identifier: GO:0046878
Synonyms: up regulation of saliva secretion; up-regulation of saliva secretion; upregulation of saliva secretion
Parent terms: is a regulation of saliva secretion; is a positive regulation of secretion; is a positive regulation of digestive system process
Regulates: positively regulates saliva secretion
